GO term: ubiquitin-like ligase-substrate adaptor activity
Species: Xenopus laevis
Database: Gene Ontology annotations
Description: The binding activity of a molecule that brings together a ubiquitin-like ligase (including ubiquitin ligase and UFM1 ligase) and its substrate. Usually mediated by F-box BTB/POZ domain proteins.
Identifier: GO:1990756
Synonyms: protein binding, bridging involved in substrate recognition for ubiquitination; ubiquitin ligase substrate adaptor
Parent terms: is a enzyme-substrate adaptor activity
Aspect: molecular function
Evidence codes: IEA electronic annotation; ISS sequence or structural similarity

Genes annotated directly (2):
- dcaf13.L (DDB1 and CUL4 associated factor 13 L homeolog): enables, ISS; IEA
- fem1b.L (fem-1 homolog B L homeolog): enables, ISS; IEA

Genes annotated directly: enables, IEA (11):
- dcaf13.S (DDB1 and CUL4 associated factor 13 S homeolog)
- spsb4.L (splA/ryanodine receptor domain and SOCS box containing 4 L homeolog)
- fbxl20.S (F-box and leucine-rich repeat protein 20 S homeolog)
- spsb1.S (splA/ryanodine receptor domain and SOCS box containing 1 S homeolog)
- klhdc2.L (kelch domain containing 2 L homeolog)
- spsb1.L (splA/ryanodine receptor domain and SOCS box containing 1 L homeolog)
- fbxl20.L (F-box and leucine-rich repeat protein 20 L homeolog)
- fem1b.S (fem-1 homolog B S homeolog)
- appbp2.S (amyloid beta precursor protein (cytoplasmic tail) binding protein 2 S homeolog)
- appbp2.L (amyloid beta precursor protein (cytoplasmic tail) binding protein 2 L homeolog)
- spsb4.S (splA/ryanodine receptor domain and SOCS box containing 4 S homeolog)

Genes annotated directly: enables, ISS (9):
- dcaf12.S (DDB1 and CUL4 associated factor 12 S homeolog)
- dcaf12.L (DDB1 and CUL4 associated factor 12 L homeolog)
- fbxo31.L (F-box protein 31 L homeolog)
- spsb3.L (splA/ryanodine receptor domain and SOCS box containing 3 L homeolog)
- pef1.L (penta-EF-hand domain containing 1 L homeolog)
- fem1c.L (fem-1 homolog c L homeolog)
- fbxo31.S (F-box protein 31 S homeolog)
- lrrc58.S (leucine rich repeat containing 58 S homeolog)
- klhl25.L (kelch like family member 25 L homeolog)
